Organism: Homo sapiens
Source: miEAA, GO Annotations indirect mature

microRNAs (265):
hsa-miR-519d-3p, hsa-miR-181d-5p, hsa-miR-578, hsa-miR-181a-5p, hsa-miR-1281, hsa-miR-106b-5p, hsa-miR-1914-3p, hsa-miR-26b-5p, hsa-miR-6840-3p, hsa-miR-6821-5p, hsa-miR-650, hsa-miR-6086, hsa-miR-6808-5p, hsa-miR-548aq-5p, hsa-miR-3613-3p, hsa-miR-548ap-5p, hsa-miR-520b-3p, hsa-miR-6866-3p, hsa-miR-1253, hsa-miR-646, hsa-miR-6734-5p, hsa-miR-10a-5p, hsa-miR-1827, hsa-miR-603, hsa-miR-150-5p,
hsa-miR-494-3p, hsa-miR-19b-3p, hsa-miR-1252-3p, hsa-miR-20b-5p, hsa-miR-548ay-5p, hsa-miR-8059, hsa-miR-181c-5p, hsa-miR-6799-3p, hsa-miR-3177-5p, hsa-miR-4723-5p, hsa-miR-5687, hsa-miR-3941, hsa-miR-7159-3p, hsa-miR-24-3p, hsa-miR-6513-3p, hsa-miR-329-3p, hsa-miR-520a-3p, hsa-miR-1260b, hsa-miR-30c-5p, hsa-miR-6738-5p, hsa-miR-4780, hsa-miR-32-3p, hsa-miR-19b-1-5p, hsa-miR-548d-5p, hsa-miR-3928-3p,
hsa-miR-3160-5p, hsa-miR-548as-5p, hsa-miR-6834-5p, hsa-miR-940, hsa-miR-5194, hsa-miR-484, hsa-miR-520c-3p, hsa-miR-511-3p, hsa-miR-4485-5p, hsa-miR-548y, hsa-miR-7160-5p, hsa-miR-1910-3p, hsa-miR-548l, hsa-miR-548au-5p, hsa-miR-7977, hsa-miR-6814-5p, hsa-miR-302a-3p, hsa-miR-888-5p, hsa-miR-1284, hsa-let-7f-2-3p, hsa-miR-4292, hsa-miR-4537, hsa-miR-4726-3p, hsa-miR-548ad-5p, hsa-miR-548ae-5p,
hsa-miR-6516-5p, hsa-miR-6884-5p, hsa-miR-130a-3p, hsa-miR-212-5p, hsa-miR-4279, hsa-miR-520e-3p, hsa-miR-6727-3p, hsa-miR-4722-3p, hsa-miR-548f-5p, hsa-miR-559, hsa-miR-1304-5p, hsa-miR-195-5p, hsa-miR-455-3p, hsa-miR-6870-5p, hsa-miR-2052, hsa-miR-301b-3p, hsa-miR-519b-3p, hsa-miR-4695-5p, hsa-miR-4252, hsa-miR-6764-5p, hsa-miR-4803, hsa-miR-17-5p, hsa-miR-3666, hsa-miR-4496, hsa-miR-548j-5p,
hsa-miR-200b-3p, hsa-miR-3934-5p, hsa-miR-425-5p, hsa-miR-519a-3p, hsa-miR-8077, hsa-miR-301a-3p, hsa-miR-6511a-5p, hsa-miR-548x-5p, hsa-miR-20a-5p, hsa-miR-548c-5p, hsa-miR-874-3p, hsa-miR-5089-5p, hsa-miR-204-3p, hsa-miR-3650, hsa-miR-188-5p, hsa-miR-3184-5p, hsa-miR-30b-5p, hsa-miR-15a-5p, hsa-miR-142-5p, hsa-miR-1294, hsa-miR-454-3p, hsa-miR-1224-3p, hsa-miR-1915-3p, hsa-miR-200c-3p, hsa-miR-508-5p,
hsa-miR-218-5p, hsa-miR-124-3p, hsa-miR-548bb-5p, hsa-miR-595, hsa-miR-4755-3p, hsa-miR-302d-3p, hsa-miR-6778-3p, hsa-miR-6079, hsa-miR-129-5p, hsa-miR-1226-5p, hsa-miR-4465, hsa-miR-181b-5p, hsa-miR-1185-2-3p, hsa-miR-5008-5p, hsa-miR-548aj-5p, hsa-miR-4682, hsa-miR-548a-5p, hsa-miR-548k, hsa-miR-30a-5p, hsa-miR-1976, hsa-miR-146b-3p, hsa-miR-1185-1-3p, hsa-miR-6747-3p, hsa-miR-665, hsa-miR-26a-5p,
hsa-miR-7-5p, hsa-miR-4793-3p, hsa-miR-4468, hsa-miR-222-3p, hsa-miR-548ab, hsa-miR-3915, hsa-miR-3156-3p, hsa-miR-21-5p, hsa-miR-6893-5p, hsa-miR-548ar-5p, hsa-miR-19a-5p, hsa-miR-130b-3p, hsa-miR-7151-3p, hsa-miR-7703, hsa-miR-8054, hsa-miR-155-5p, hsa-miR-671-3p, hsa-miR-4646-5p, hsa-miR-1228-3p, hsa-miR-485-5p, hsa-miR-4471, hsa-miR-545-5p, hsa-miR-1260a, hsa-miR-4316, hsa-miR-548av-5p,
hsa-miR-372-3p, hsa-miR-4294, hsa-miR-4716-3p, hsa-miR-410-3p, hsa-miR-4284, hsa-miR-5590-3p, hsa-miR-933, hsa-miR-5697, hsa-miR-6077, hsa-miR-4511, hsa-miR-30d-5p, hsa-miR-8062, hsa-miR-4649-3p, hsa-miR-548b-5p, hsa-miR-19b-2-5p, hsa-miR-30e-5p, hsa-miR-324-5p, hsa-miR-6791-5p, hsa-miR-4722-5p, hsa-miR-6089, hsa-miR-19a-3p, hsa-miR-3929, hsa-miR-377-5p, hsa-miR-429, hsa-miR-3189-3p,
hsa-miR-548g-5p, hsa-miR-302c-3p, hsa-miR-8055, hsa-miR-93-5p, hsa-miR-2467-3p, hsa-miR-188-3p, hsa-miR-562, hsa-miR-1292-3p, hsa-miR-519c-3p, hsa-miR-423-5p, hsa-miR-16-5p, hsa-miR-6499-3p, hsa-miR-548w, hsa-miR-203a-3p, hsa-miR-1292-5p, hsa-miR-548am-5p, hsa-miR-342-3p, hsa-miR-3173-5p, hsa-miR-3612, hsa-miR-302e, hsa-miR-520d-3p, hsa-miR-619-5p, hsa-miR-302b-3p, hsa-miR-6750-3p, hsa-miR-362-3p,
hsa-miR-4424, hsa-miR-623, hsa-miR-1468-3p, hsa-miR-4482-3p, hsa-miR-548i, hsa-miR-7111-5p, hsa-miR-4768-3p, hsa-miR-6794-5p, hsa-miR-4295, hsa-miR-6506-5p, hsa-miR-15b-5p, hsa-miR-8066, hsa-miR-4478, hsa-miR-548ak, hsa-miR-6770-5p, hsa-miR-548o-5p, hsa-miR-6504-3p, hsa-miR-5698, hsa-miR-6780b-3p, hsa-miR-3689d, hsa-miR-6827-3p, hsa-miR-502-5p, hsa-miR-4257, hsa-miR-548aw, hsa-miR-8485,
hsa-miR-548h-5p, hsa-miR-7976, hsa-miR-615-3p, hsa-miR-6851-5p, hsa-miR-1297, hsa-miR-373-3p, hsa-miR-142-3p, hsa-miR-340-3p, hsa-miR-5680, hsa-miR-552-3p, hsa-miR-4282, hsa-miR-378a-5p, hsa-miR-92a-3p, hsa-miR-6765-5p, hsa-miR-7847-3p

microRNA set: plus-end-directed vesicle transport along microtubule (GO:0072383)
